Transcription factor: eve (even skipped)
Species: Drosophila melanogaster
Database: TFLink, small- and large-scale evidence

Targets (7):
- abd-A (abdominal A)
- en (engrailed)
- eve (even skipped)
- gsb (gooseberry)
- PCNA (Proliferating cell nuclear antigen)
- tin (tinman)
- Ubx (Ultrabithorax)
